microRNA set: FJX1
Species: Homo sapiens
Database: miEAA, NPInter mature

microRNAs (75):
- hsa-miR-548d-3p
- hsa-miR-580-3p
- hsa-miR-140-3p
- hsa-miR-382-3p
- hsa-miR-548t-5p
- hsa-miR-127-3p
- hsa-miR-363-3p
- hsa-miR-342-3p
- hsa-miR-595
- hsa-miR-3163
- hsa-miR-1275
- hsa-miR-371a-3p
- hsa-miR-2053
- hsa-miR-548m
- hsa-miR-653-5p
- hsa-miR-548e-3p
- hsa-miR-185-3p
- hsa-miR-603
- hsa-miR-561-3p
- hsa-miR-126-3p
- hsa-miR-4306
- hsa-miR-300
- hsa-miR-3123
- hsa-miR-500a-3p
- hsa-miR-501-3p
- hsa-miR-197-3p
- hsa-miR-204-5p
- hsa-miR-590-3p
- hsa-miR-2054
- hsa-miR-3128
- hsa-miR-502-3p
- hsa-miR-944
- hsa-miR-136-3p
- hsa-miR-138-2-3p
- hsa-miR-532-3p
- hsa-miR-548b-3p
- hsa-miR-4287
- hsa-miR-340-3p
- hsa-miR-100-3p
- hsa-miR-186-3p
- hsa-miR-381-3p
- hsa-miR-320e
- hsa-miR-95-3p
- hsa-miR-3145-3p
- hsa-miR-4282
- hsa-miR-2116-3p
- hsa-miR-337-3p
- hsa-miR-548x-3p
- hsa-miR-493-3p
- hsa-miR-203a-3p
- hsa-miR-624-3p
- hsa-miR-655-3p
- hsa-miR-575
- hsa-miR-656-3p
- hsa-miR-545-3p
- hsa-miR-548a-3p
- hsa-miR-1238-3p
- hsa-miR-4323
- hsa-miR-21-3p
- hsa-miR-3182
- hsa-miR-2114-3p
- hsa-miR-513a-3p
- hsa-miR-497-3p
- hsa-miR-302a-3p
- hsa-miR-559
- hsa-miR-548j-5p
- hsa-miR-410-3p
- hsa-miR-3154
- hsa-miR-499a-3p
- hsa-miR-10a-3p
- hsa-miR-188-3p
- hsa-miR-1253
- hsa-miR-491-3p
- hsa-miR-211-5p
- hsa-miR-623
